GO term: positive regulation of platelet-derived growth factor receptor-beta signaling pathway
Species: Gallus gallus
Database: Gene Ontology annotations
Description: Any process that activates or increases the frequency, rate or extent of platelet-derived growth factor receptor-beta signaling pathway.
Identifier: GO:2000588
Synonyms: positive regulation of betaPDGF receptor signaling pathway; positive regulation of PDGF receptor-beta signaling pathway; positive regulation of PDGFR-beta signaling pathway; positive regulation of platelet-derived growth factor receptor-beta signalling pathway
Parent terms: is a positive regulation of platelet-derived growth factor receptor signaling pathway; is a regulation of platelet-derived growth factor receptor-beta signaling pathway
Regulates: positively regulates platelet-derived growth factor receptor-beta signaling pathway
Aspect: biological process
Evidence codes: IBA biological aspect of ancestor; IEA electronic annotation

Genes annotated directly (2):
- HIP1 (huntingtin interacting protein 1): involved in, IBA; IEA
- HIP1R (huntingtin interacting protein 1 related): involved in, IBA; IEA
